# ATF7IP (activating transcription factor 7 interacting protein)

Organism: Homo sapiens
Source: RegNetwork

Targets (64):
A2M, ACTB, ACTG1, AP1B1, CADM1, CEP250, COL4A2, CSPG4, DISC1, DMTF1, DNM2, EPG5, FLNB, FLT4, GMEB1, GTF2E2, GTF2F1, GTF2H1, HEYL, HLA-B, HSPG2, KIF13A, KRT7, LAMA4, LAMA5,
LAMC1, LUC7L2, MACF1, MBD1, MCAM, MED4, MRI1, NOMO1, NPR1, PAPPA, PAPPA2, PCDH1, PEX6, PIAS3, PKD1, PLEKHB2, POLR2C, POLR2D, POLR2G, PRSS8, PSG3, QRICH1, RPS3A, RRBP1, SENP3,
SETDB1, SLC12A4, SMAD4, SP1, SPTBN1, STBD1, STRN, SUSD1, SVEP1, TRIP12, TTC3, ZBTB6, ZNF350, ZNF518A
